TGOLN2 (Homo sapiens): relations recorded in curated interaction databases (part 2 of 2)

TGOLN2 interacts with MAP7 (BioGRID) [PMID 35696571]; MARCHF6 (BioGRID) [PMID 35696571]; MARCKS (BioGRID) [PMID 35696571]; MARCKSL1 (IntAct/BioGRID) [PMID 29568061]; MAT2B (BioGRID) [PMID 35696571]; MATN2 (BioGRID) [PMID 35696571]; MB21D2 (IntAct/BioGRID) [PMID 29568061]; MBOAT2 (BioGRID) [PMID 35696571]; MBOAT7 (BioGRID) [PMID 35696571]; MBTPS1 (BioGRID) [PMID 35696571]; MCAM (IntAct/BioGRID) [PMID 29568061, 35696571]; MCFD2 (BioGRID) [PMID 35696571]; MDN1 (IntAct/BioGRID) [PMID 26186194, 28514442, 33961781]; MEGF8 (BioGRID) [PMID 35696571]; MELTF (BioGRID) [PMID 35696571]; MESD (BioGRID) [PMID 35696571]; MEST (BioGRID) [PMID 35696571]; MET (BioGRID) [PMID 35696571]; METTL9 (BioGRID) [PMID 35696571]; MFSD5 (BioGRID) [PMID 35696571]; MGAT4B (BioGRID) [PMID 35696571]; MGAT5 (BioGRID) [PMID 35696571]; MGRN1 (BioGRID) [PMID 35696571]; MGST1 (BioGRID) [PMID 35696571]; MGST3 (BioGRID) [PMID 35696571].
TGOLN2 interacts with MIA2 (BioGRID) [PMID 35696571]; MIA3 (BioGRID) [PMID 35696571]; MICA (BioGRID) [PMID 35696571]; MICAL2 (BioGRID) [PMID 35696571]; MINPP1 (BioGRID) [PMID 35696571]; MLEC (BioGRID) [PMID 35696571]; MMGT1 (BioGRID) [PMID 35696571]; MMP14 (IntAct) [PMID 20608975]; MMP2 (BioGRID) [PMID 35696571]; MOGS (BioGRID) [PMID 35696571]; MON2 (IntAct/BioGRID) [PMID 29568061]; MOSPD2 (BioGRID) [PMID 35696571]; MPG (BioGRID) [PMID 35696571]; MPP7 (IntAct/BioGRID) [PMID 29568061]; MPZL1 (BioGRID) [PMID 35696571]; MR1 (BioGRID) [PMID 35696571]; MRC2 (BioGRID) [PMID 35696571]; MRPL11 (IntAct/BioGRID) [PMID 29568061]; MRPL12 (IntAct/BioGRID) [PMID 29568061]; MRPL37 (IntAct/BioGRID) [PMID 29568061]; MRPS12 (IntAct/BioGRID) [PMID 29568061, 35696571]; MRPS22 (BioGRID) [PMID 35696571]; MRPS35 (IntAct/BioGRID) [PMID 29568061]; MSLN (BioGRID) [PMID 35696571]; MSMO1 (BioGRID) [PMID 35696571].
TGOLN2 interacts with MSRB3 (BioGRID) [PMID 35696571]; MST1R (BioGRID) [PMID 35696571]; MTA2 (BioGRID) [PMID 35696571]; MTARC1 (BioGRID) [PMID 35696571]; MTCH2 (BioGRID) [PMID 35696571]; MTDH (BioGRID) [PMID 35696571]; MTMR6 (IntAct/BioGRID) [PMID 29568061]; MTPN (BioGRID) [PMID 35696571]; MYADM (BioGRID) [PMID 35696571]; MYCBP2 (BioGRID) [PMID 35696571]; MYDGF (BioGRID) [PMID 35696571]; MYH9 (BioGRID) [PMID 35696571]; MYOF (BioGRID) [PMID 35696571]; MYORG (BioGRID) [PMID 35696571]; NAAA (BioGRID) [PMID 35696571]; NADK (BioGRID) [PMID 35696571]; NAE1 (BioGRID) [PMID 35696571]; NAGA (BioGRID) [PMID 35696571]; NAGLU (BioGRID) [PMID 35696571]; NAGPA (BioGRID) [PMID 35696571]; NAPA (IntAct/BioGRID) [PMID 29568061]; NAT10 (IntAct/BioGRID) [PMID 29568061]; NAT14 (BioGRID) [PMID 35696571]; NAXE (BioGRID) [PMID 35696571]; NBEA (IntAct/BioGRID) [PMID 29568061].
TGOLN2 interacts with NBPF26 (BioGRID) [PMID 35696571]; NCAPD3 (BioGRID) [PMID 35696571]; NCAPG2 (BioGRID) [PMID 35696571]; NCAPH2 (BioGRID) [PMID 35696571]; NCEH1 (BioGRID) [PMID 35696571]; NCK1 (IntAct) [PMID 17474147]; NCLN (BioGRID) [PMID 35696571]; NCOA7 (IntAct/BioGRID) [PMID 29568061]; NCSTN (IntAct/BioGRID) [PMID 18201567, 35696571]; NDC1 (BioGRID) [PMID 35696571]; NDRG1 (IntAct/BioGRID) [PMID 29568061]; NDST1 (BioGRID) [PMID 35696571]; NDUFB11 (BioGRID) [PMID 35696571]; NDUFB9 (BioGRID) [PMID 35696571]; NECTIN2 (BioGRID) [PMID 35696571]; NECTIN3 (BioGRID) [PMID 35696571]; NEDD4L (BioGRID) [PMID 35696571]; NEGR1 (BioGRID) [PMID 35696571]; NEK4 (BioGRID) [PMID 35696571]; NEK9 (BioGRID) [PMID 35696571]; NELL2 (BioGRID) [PMID 35696571]; NEMP1 (BioGRID) [PMID 35696571]; NENF (BioGRID) [PMID 35696571]; NETO2 (BioGRID) [PMID 35696571]; NEU1 (BioGRID) [PMID 35696571].
TGOLN2 interacts with NF1 (BioGRID) [PMID 26186194, 35696571]; NGLY1 (BioGRID) [PMID 35696571]; NIBAN2 (IntAct/BioGRID) [PMID 29568061]; NID1 (BioGRID) [PMID 35696571]; NISCH (IntAct/BioGRID) [PMID 29568061]; NLRP3 (IntAct) [PMID 31231549]; NME1 (BioGRID) [PMID 35696571]; NME2 (BioGRID) [PMID 35696571]; NME3 (BioGRID) [PMID 35696571]; NOMO1 (BioGRID) [PMID 35696571]; NOMO2 (BioGRID) [PMID 35696571]; NOP16 (IntAct/BioGRID) [PMID 29568061]; NOP53 (IntAct/BioGRID) [PMID 29568061]; NOTCH1 (BioGRID) [PMID 35696571]; NOTCH2 (IntAct/BioGRID) [PMID 29568061, 35696571]; NOTCH3 (BioGRID) [PMID 35696571]; NPC1 (BioGRID) [PMID 35696571]; NPC2 (BioGRID) [PMID 35696571]; NPM1 (BioGRID) [PMID 35696571]; NPR1 (BioGRID) [PMID 35696571]; NPR3 (BioGRID) [PMID 35696571]; NPTN (BioGRID) [PMID 35696571]; NPTX1 (BioGRID) [PMID 35696571]; NR2C2 (BioGRID) [PMID 35696571]; NRAS (IntAct/BioGRID) [PMID 30194290].
TGOLN2 interacts with NRM (BioGRID) [PMID 35696571]; NRP1 (BioGRID) [PMID 35696571]; NRP2 (BioGRID) [PMID 35696571]; NSF (IntAct/BioGRID) [PMID 29568061]; NSUN2 (IntAct/BioGRID) [PMID 29568061]; NT5DC1 (BioGRID) [PMID 35696571]; NTPCR (IntAct/BioGRID) [PMID 29568061]; NUCB1 (BioGRID) [PMID 35696571]; NUCB2 (BioGRID) [PMID 35696571]; NUDT19 (IntAct/BioGRID) [PMID 29568061]; NUDT4 (BioGRID) [PMID 35696571]; NUMB (IntAct/BioGRID) [PMID 29568061]; NUMBL (IntAct/BioGRID) [PMID 29568061]; NUP188 (BioGRID) [PMID 26186194]; NUP205 (IntAct/BioGRID) [PMID 29568061]; NUP210 (BioGRID) [PMID 35696571]; NUP35 (BioGRID) [PMID 35696571]; NUP85 (BioGRID) [PMID 26186194]; NUP93 (IntAct/BioGRID) [PMID 29568061]; NXPE3 (BioGRID) [PMID 35696571]; OAF (BioGRID) [PMID 35696571]; OCLN (IntAct/BioGRID) [PMID 29568061]; OCRL (IntAct/BioGRID) [PMID 29568061]; OGFOD3 (BioGRID) [PMID 35696571]; OLFM1 (BioGRID) [PMID 35696571].
TGOLN2 interacts with OLFML2A (BioGRID) [PMID 35696571]; OSBPL10 (IntAct/BioGRID) [PMID 29568061]; OSBPL11 (IntAct/BioGRID) [PMID 29568061]; OSBPL9 (IntAct/BioGRID) [PMID 29568061, 35696571]; OSMR (BioGRID) [PMID 35696571]; OSTC (BioGRID) [PMID 35696571]; P2RX5 (BioGRID) [PMID 35696571]; P3H1 (BioGRID) [PMID 35696571]; P3H2 (BioGRID) [PMID 35696571]; P3H3 (BioGRID) [PMID 35696571]; P3H4 (BioGRID) [PMID 35696571]; P4HA1 (IntAct/BioGRID) [PMID 29568061, 35696571]; P4HA2 (BioGRID) [PMID 35696571]; P4HA3 (BioGRID) [PMID 35696571]; P4HB (BioGRID) [PMID 35696571]; P4HTM (BioGRID) [PMID 35696571]; PACC1 (BioGRID) [PMID 35696571]; PACSIN2 (IntAct/BioGRID) [PMID 29568061]; PAICS (BioGRID) [PMID 35696571]; PALLD (BioGRID) [PMID 35696571]; PAM (BioGRID) [PMID 35696571]; PBK (BioGRID) [PMID 35696571]; PBXIP1 (BioGRID) [PMID 35696571]; PCDH7 (BioGRID) [PMID 35696571]; PCOLCE (BioGRID) [PMID 35696571].
TGOLN2 interacts with PCOLCE2 (BioGRID) [PMID 35696571]; PCSK9 (BioGRID) [PMID 35696571]; PCYOX1 (BioGRID) [PMID 35696571]; PCYOX1L (BioGRID) [PMID 35696571]; PDF (BioGRID) [PMID 35696571]; PDIA3 (BioGRID) [PMID 35696571]; PDIA4 (BioGRID) [PMID 35696571]; PDIA5 (BioGRID) [PMID 35696571]; PDIA6 (BioGRID) [PMID 35696571]; PDLIM1 (BioGRID) [PMID 35696571]; PDS5B (BioGRID) [PMID 26186194]; PDXDC1 (IntAct/BioGRID) [PMID 29568061]; PEAK1 (IntAct/BioGRID) [PMID 29568061]; PES1 (BioGRID) [PMID 35696571]; PFDN2 (BioGRID) [PMID 35696571]; PFKP (IntAct/BioGRID) [PMID 29568061]; PGAM5 (IntAct/BioGRID) [PMID 29568061]; PGAP1 (BioGRID) [PMID 35696571]; PGAP4 (BioGRID) [PMID 35696571]; PGRMC1 (IntAct/BioGRID) [PMID 29568061]; PGRMC2 (IntAct/BioGRID) [PMID 29568061]; PI4KA (IntAct/BioGRID) [PMID 26186194, 28514442, 33961781]; PICALM (IntAct/BioGRID) [PMID 29568061]; PIEZO1 (BioGRID) [PMID 35696571]; PIGG (BioGRID) [PMID 35696571].
TGOLN2 interacts with PIGK (BioGRID) [PMID 35696571]; PIGN (BioGRID) [PMID 35696571]; PIGO (BioGRID) [PMID 35696571]; PIGS (BioGRID) [PMID 35696571]; PIGT (BioGRID) [PMID 35696571]; PIGU (BioGRID) [PMID 35696571]; PIGX (BioGRID) [PMID 35696571]; PIK3C3 (IntAct/BioGRID) [PMID 29568061]; PIK3R1 (IntAct/BioGRID) [PMID 17474147, 29568061]; PIK3R4 (IntAct/BioGRID) [PMID 29568061]; PIKFYVE (IntAct/BioGRID) [PMID 29568061]; PIN1 (BioGRID) [PMID 35696571]; PKD2 (BioGRID) [PMID 35696571]; PKMYT1 (IntAct) [PMID 23241949]; PLA2G15 (BioGRID) [PMID 35696571]; PLA2R1 (BioGRID) [PMID 35696571]; PLAUR (BioGRID) [PMID 35696571]; PLBD2 (BioGRID) [PMID 35696571]; PLCG1 (IntAct) [PMID 17474147]; PLD3 (BioGRID) [PMID 35696571]; PLEKHA1 (IntAct/BioGRID) [PMID 29568061]; PLEKHA5 (BioGRID) [PMID 35696571]; PLIN3 (BioGRID) [PMID 35696571]; PLOD1 (BioGRID) [PMID 35696571]; PLOD2 (BioGRID) [PMID 35696571].
TGOLN2 interacts with PLOD3 (BioGRID) [PMID 35696571]; PLS3 (BioGRID) [PMID 35696571]; PLSCR1 (BioGRID) [PMID 35696571]; PLXNA1 (BioGRID) [PMID 35696571]; PLXNA3 (BioGRID) [PMID 35696571]; PLXNB1 (BioGRID) [PMID 35696571]; PLXNB2 (BioGRID) [PMID 35696571]; PLXND1 (BioGRID) [PMID 35696571]; PMEPA1 (BioGRID) [PMID 35696571]; PODXL (BioGRID) [PMID 35696571]; PODXL2 (BioGRID) [PMID 35696571]; POFUT1 (BioGRID) [PMID 35696571]; POFUT2 (BioGRID) [PMID 35696571]; POGLUT1 (BioGRID) [PMID 35696571]; POGLUT2 (BioGRID) [PMID 35696571]; POLDIP3 (IntAct/BioGRID) [PMID 29568061]; POLE (BioGRID) [PMID 26186194]; POMGNT1 (BioGRID) [PMID 35696571]; POMGNT2 (BioGRID) [PMID 35696571]; POMK (BioGRID) [PMID 35696571]; POMT1 (BioGRID) [PMID 35696571]; POMT2 (BioGRID) [PMID 35696571]; PON2 (BioGRID) [PMID 35696571]; PPIB (BioGRID) [PMID 35696571]; PPM1L (BioGRID) [PMID 35696571].
TGOLN2 interacts with PPP1R21 (IntAct/BioGRID) [PMID 29568061]; PPP1R37 (IntAct/BioGRID) [PMID 29568061]; PPP1R9A (HPRD) [PMID 10514494]; PPP1R9B (HPRD) [PMID 10514494]; PPP2R2A (BioGRID) [PMID 35696571]; PPP6R1 (BioGRID) [PMID 35696571]; PPP6R2 (BioGRID) [PMID 35696571]; PPP6R3 (BioGRID) [PMID 35696571]; PPT1 (BioGRID) [PMID 35696571]; PRAF2 (BioGRID) [PMID 35696571]; PRCP (BioGRID) [PMID 35696571]; PRDX2 (BioGRID) [PMID 35696571]; PRDX3 (BioGRID) [PMID 35696571]; PRDX4 (BioGRID) [PMID 35696571]; PRKCSH (BioGRID) [PMID 35696571]; PRKD2 (HPRD) [PMID 14743217]; PRKD3 (BioGRID) [PMID 29568061]; PRMT1 (BioGRID) [PMID 35696571]; PRMT5 (BioGRID) [PMID 35696571]; PRNP (BioGRID) [PMID 35696571]; PROCR (BioGRID) [PMID 35696571]; PROS1 (BioGRID) [PMID 35696571]; PRPF19 (BioGRID) [PMID 35696571]; PRSS21 (BioGRID) [PMID 35696571]; PRSS23 (BioGRID) [PMID 35696571].
TGOLN2 interacts with PRXL2A (BioGRID) [PMID 35696571]; PSAP (BioGRID) [PMID 35696571]; PSMC1 (BioGRID) [PMID 35696571]; PSMD2 (BioGRID) [PMID 35696571]; PSME2 (BioGRID) [PMID 35696571]; PSMG1 (BioGRID) [PMID 35696571]; PTDSS1 (BioGRID) [PMID 35696571]; PTDSS2 (BioGRID) [PMID 35696571]; PTGES (BioGRID) [PMID 35696571]; PTGFRN (BioGRID) [PMID 35696571]; PTGS1 (BioGRID) [PMID 35696571]; PTK7 (BioGRID) [PMID 35696571]; PTPN1 (IntAct/BioGRID) [PMID 29568061]; PTPN12 (BioGRID) [PMID 35696571]; PTPN23 (IntAct/BioGRID) [PMID 29568061]; PTPRF (BioGRID) [PMID 35696571]; PTPRJ (BioGRID) [PMID 35696571]; PTPRK (BioGRID) [PMID 35696571]; PTPRS (BioGRID) [PMID 35696571]; PVR (BioGRID) [PMID 35696571]; PXDN (BioGRID) [PMID 35696571]; QPCTL (BioGRID) [PMID 35696571]; QSOX2 (BioGRID) [PMID 35696571]; R3HDM1 (BioGRID) [PMID 35696571]; RAB13 (BioGRID) [PMID 26186194].
TGOLN2 interacts with RAB14 (IntAct/BioGRID) [PMID 26186194, 29568061, 35696571]; RAB18 (BioGRID) [PMID 26186194]; RAB1A (IntAct/BioGRID) [PMID 29568061]; RAB1C (IntAct) [PMID 29568061]; RAB21 (IntAct/BioGRID) [PMID 29568061, 35696571]; RAB29 (BioGRID) [PMID 24510904]; RAB34 (BioGRID) [PMID 35696571]; RAB3A (IntAct/BioGRID) [PMID 26186194, 28514442, 33961781]; RAB3B (IntAct/BioGRID) [PMID 26186194, 28514442]; RAB5C (BioGRID) [PMID 35696571]; RAB6A (IntAct/BioGRID) [PMID 29568061]; RAB7A (IntAct/BioGRID) [PMID 29568061]; RABEP1 (IntAct/BioGRID) [PMID 29568061]; RABGAP1 (BioGRID) [PMID 35696571]; RABL3 (IntAct/BioGRID) [PMID 29568061]; RABL6 (IntAct/BioGRID) [PMID 29568061]; RAD51C (BioGRID) [PMID 26186194]; RALGAPB (IntAct/BioGRID) [PMID 29568061]; RANBP1 (BioGRID) [PMID 35696571]; RANBP6 (BioGRID) [PMID 35696571]; RARA (BioGRID) [PMID 35696571]; RBBP4 (BioGRID) [PMID 35696571]; RBM14 (IntAct/BioGRID) [PMID 29568061]; RBM28 (IntAct/BioGRID) [PMID 29568061]; RBM33 (IntAct/BioGRID) [PMID 29568061].
TGOLN2 interacts with RBM34 (IntAct/BioGRID) [PMID 29568061]; RBM4 (BioGRID) [PMID 35696571]; RBSN (IntAct/BioGRID) [PMID 29568061]; RCE1 (BioGRID) [PMID 35696571]; RCN1 (IntAct/BioGRID) [PMID 29568061, 35696571]; RCN2 (BioGRID) [PMID 35696571]; RCN3 (BioGRID) [PMID 35696571]; RECQL (BioGRID) [PMID 35696571]; REEP5 (BioGRID) [PMID 35696571]; RELA (BioGRID) [PMID 35696571]; RELCH (IntAct/BioGRID) [PMID 29568061]; RELL1 (IntAct/BioGRID) [PMID 29568061]; RER1 (BioGRID) [PMID 35696571]; RFT1 (BioGRID) [PMID 35696571]; RHBDD1 (BioGRID) [PMID 35696571]; RHBDD3 (IntAct/BioGRID) [PMID 26186194, 28514442, 33961781]; RIC1 (IntAct/BioGRID) [PMID 29568061]; RIGI (BioGRID) [PMID 32513696]; RIMOC1 (BioGRID) [PMID 35696571]; RINT1 (BioGRID) [PMID 35696571]; RNF149 (BioGRID) [PMID 35696571]; RNF170 (BioGRID) [PMID 35696571]; RNF213 (BioGRID) [PMID 35696571]; RNFT1 (BioGRID) [PMID 35696571]; ROBO1 (BioGRID) [PMID 35696571].
TGOLN2 interacts with ROCK2 (BioGRID) [PMID 35696571]; ROR2 (BioGRID) [PMID 35696571]; RPA2 (IntAct/BioGRID) [PMID 29568061]; RPA3 (IntAct/BioGRID) [PMID 29568061]; RPL19 (BioGRID) [PMID 35696571]; RPL32 (IntAct/BioGRID) [PMID 29568061]; RPN1 (BioGRID) [PMID 35696571]; RPN2 (IntAct/BioGRID) [PMID 29568061, 35696571]; RPS12 (BioGRID) [PMID 35696571]; RPS6KC1 (IntAct/BioGRID) [PMID 29568061]; RRAGA (BioGRID) [PMID 35696571]; RRAGB (IntAct/BioGRID) [PMID 26186194, 28514442]; RRBP1 (BioGRID) [PMID 35696571]; RRM1 (BioGRID) [PMID 35696571]; RRP12 (IntAct/BioGRID) [PMID 29568061, 35696571]; RRP1B (IntAct/BioGRID) [PMID 29568061]; RTN3 (BioGRID) [PMID 35696571]; RTN4 (BioGRID) [PMID 35696571]; RUFY1 (IntAct/BioGRID) [PMID 26186194, 28514442, 29568061, 35696571]; RUSF1 (BioGRID) [PMID 26186194, 35696571]; RUVBL1 (BioGRID) [PMID 35696571]; RXYLT1 (BioGRID) [PMID 35696571]; S100A4 (BioGRID) [PMID 35696571]; SACM1L (BioGRID) [PMID 35696571]; SAR1A (IntAct/BioGRID) [PMID 29568061].
TGOLN2 interacts with SARAF (BioGRID) [PMID 35696571]; SC5D (BioGRID) [PMID 35696571]; SCAMP1 (IntAct/BioGRID) [PMID 29568061]; SCAMP3 (IntAct/BioGRID) [PMID 29568061]; SCAP (BioGRID) [PMID 35696571]; SCAPER (BioGRID) [PMID 35696571]; SCARA3 (BioGRID) [PMID 35696571]; SCARB1 (BioGRID) [PMID 35696571]; SCARB2 (BioGRID) [PMID 35696571]; SCFD1 (IntAct/BioGRID) [PMID 29568061]; SCO2 (IntAct/BioGRID) [PMID 29568061]; SCOC (IntAct) [PMID 22354037]; SCPEP1 (BioGRID) [PMID 35696571]; SCRIB (IntAct/BioGRID) [PMID 29568061, 35696571]; SCYL2 (IntAct/BioGRID) [PMID 29568061]; SCYL3 (IntAct/BioGRID) [PMID 29568061]; SDF2 (BioGRID) [PMID 35696571]; SDF4 (BioGRID) [PMID 35696571]; SDHB (BioGRID) [PMID 35696571]; SEC11A (BioGRID) [PMID 35696571]; SEC13 (IntAct/BioGRID) [PMID 29568061]; SEC16A (IntAct/BioGRID) [PMID 29568061]; SEC22B (BioGRID) [PMID 35696571]; SEC23A (IntAct/BioGRID) [PMID 29568061]; SEC23B (IntAct/BioGRID) [PMID 29568061].
TGOLN2 interacts with SEC23IP (IntAct/BioGRID) [PMID 29568061]; SEC24A (IntAct/BioGRID) [PMID 29568061]; SEC24B (IntAct/BioGRID) [PMID 29568061]; SEC24C (BioGRID) [PMID 35696571]; SEC61A1 (IntAct/BioGRID) [PMID 29568061, 35696571]; SEC61B (BioGRID) [PMID 35696571]; SEC62 (BioGRID) [PMID 35696571]; SEC63 (BioGRID) [PMID 35696571]; SEL1L (BioGRID) [PMID 35696571]; SEL1L3 (BioGRID) [PMID 35696571]; SELENOF (BioGRID) [PMID 35696571]; SELENOI (BioGRID) [PMID 35696571]; SELENOM (BioGRID) [PMID 35696571]; SELENON (BioGRID) [PMID 35696571]; SELENOT (BioGRID) [PMID 35696571]; SEMA3A (BioGRID) [PMID 35696571]; SEMA3B (BioGRID) [PMID 35696571]; SEMA3C (BioGRID) [PMID 35696571]; SEMA3F (BioGRID) [PMID 35696571]; SEMA4B (BioGRID) [PMID 35696571]; SEMA4C (IntAct/BioGRID) [PMID 29568061]; SERPINE1 (BioGRID) [PMID 35696571]; SERPINE2 (BioGRID) [PMID 35696571]; SERPINH1 (IntAct/BioGRID) [PMID 29568061, 35696571]; SERPINI1 (BioGRID) [PMID 35696571].
TGOLN2 interacts with SEZ6L2 (BioGRID) [PMID 35696571]; SGCB (BioGRID) [PMID 35696571]; SGCE (BioGRID) [PMID 35696571]; SGPL1 (BioGRID) [PMID 35696571]; SGSH (BioGRID) [PMID 35696571]; SHISA2 (IntAct/BioGRID) [PMID 29568061]; SIAE (BioGRID) [PMID 35696571]; SIGMAR1 (BioGRID) [PMID 35696571]; SIL1 (BioGRID) [PMID 35696571]; SLC12A2 (IntAct/BioGRID) [PMID 29568061, 35696571]; SLC12A4 (IntAct/BioGRID) [PMID 29568061]; SLC12A6 (IntAct/BioGRID) [PMID 29568061]; SLC12A7 (IntAct/BioGRID) [PMID 29568061]; SLC16A1 (IntAct/BioGRID) [PMID 29568061]; SLC16A3 (BioGRID) [PMID 35696571]; SLC1A5 (IntAct/BioGRID) [PMID 29568061]; SLC20A2 (IntAct/BioGRID) [PMID 29568061]; SLC22A3 (BioGRID) [PMID 35696571]; SLC25A10 (IntAct/BioGRID) [PMID 29568061]; SLC27A3 (BioGRID) [PMID 35696571]; SLC29A1 (IntAct/BioGRID) [PMID 29568061, 35696571]; SLC2A1 (IntAct/BioGRID) [PMID 29568061]; SLC30A1 (IntAct/BioGRID) [PMID 29568061, 35696571]; SLC30A5 (IntAct/BioGRID) [PMID 29568061]; SLC30A6 (IntAct/BioGRID) [PMID 29568061].
TGOLN2 interacts with SLC30A7 (BioGRID) [PMID 35696571]; SLC33A1 (BioGRID) [PMID 35696571]; SLC35A1 (BioGRID) [PMID 35696571]; SLC35A2 (BioGRID) [PMID 35696571]; SLC35B2 (BioGRID) [PMID 35696571]; SLC35E1 (BioGRID) [PMID 35696571]; SLC37A4 (BioGRID) [PMID 35696571]; SLC38A1 (IntAct/BioGRID) [PMID 29568061, 35696571]; SLC38A2 (IntAct/BioGRID) [PMID 29568061, 35696571]; SLC38A5 (BioGRID) [PMID 35696571]; SLC39A1 (BioGRID) [PMID 35696571]; SLC39A10 (IntAct/BioGRID) [PMID 29568061, 35696571]; SLC39A13 (BioGRID) [PMID 35696571]; SLC39A14 (IntAct/BioGRID) [PMID 29568061, 35696571]; SLC39A6 (BioGRID) [PMID 35696571]; SLC39A7 (BioGRID) [PMID 35696571]; SLC3A2 (IntAct/BioGRID) [PMID 29568061, 35696571]; SLC43A3 (BioGRID) [PMID 35696571]; SLC4A2 (BioGRID) [PMID 35696571]; SLC4A7 (IntAct/BioGRID) [PMID 29568061]; SLC5A6 (BioGRID) [PMID 35696571]; SLC6A15 (IntAct/BioGRID) [PMID 29568061, 35696571]; SLC6A6 (BioGRID) [PMID 35696571]; SLC6A8 (IntAct/BioGRID) [PMID 29568061, 35696571]; SLC7A11 (BioGRID) [PMID 35696571].
TGOLN2 interacts with SLC7A2 (IntAct/BioGRID) [PMID 29568061]; SLC7A5 (IntAct/BioGRID) [PMID 29568061, 35696571]; SLCO1A2 (BioGRID) [PMID 35696571]; SLITRK4 (BioGRID) [PMID 35696571]; SLITRK5 (BioGRID) [PMID 35696571]; SLPI (BioGRID) [PMID 35696571]; SMAD2 (BioGRID) [PMID 35696571]; SMAP2 (IntAct/BioGRID) [PMID 29568061]; SMARCE1 (BioGRID) [PMID 35696571]; SMC1A (IntAct/BioGRID) [PMID 29568061]; SMC3 (IntAct/BioGRID) [PMID 29568061]; SMCR8 (IntAct/BioGRID) [PMID 29568061]; SMOC1 (BioGRID) [PMID 35696571]; SMPD1 (BioGRID) [PMID 35696571]; SNAP23 (IntAct/BioGRID) [PMID 29568061, 35696571]; SNAP29 (IntAct/BioGRID) [PMID 29568061]; SNAPIN (IntAct/BioGRID) [PMID 29568061]; SNX1 (IntAct/BioGRID) [PMID 29568061]; SNX14 (BioGRID) [PMID 35696571]; SNX2 (IntAct/BioGRID) [PMID 29568061]; SNX27 (IntAct/BioGRID) [PMID 29568061]; SNX29 (IntAct/BioGRID) [PMID 29568061]; SNX3 (IntAct/BioGRID) [PMID 29568061]; SNX30 (IntAct/BioGRID) [PMID 29568061]; SNX4 (IntAct/BioGRID) [PMID 29568061].
TGOLN2 interacts with SNX5 (IntAct/BioGRID) [PMID 29568061]; SNX6 (IntAct/BioGRID) [PMID 29568061]; SOAT1 (BioGRID) [PMID 35696571]; SORL1 (BioGRID) [PMID 35696571]; SORT1 (BioGRID) [PMID 35696571]; SPAG5 (BioGRID) [PMID 35696571]; SPC25 (BioGRID) [PMID 35696571]; SPCS1 (BioGRID) [PMID 35696571]; SPCS2 (BioGRID) [PMID 35696571]; SPCS3 (BioGRID) [PMID 35696571]; SPINK6 (BioGRID) [PMID 35696571]; SPOCK1 (BioGRID) [PMID 35696571]; SPRY1 (IntAct/BioGRID) [PMID 29568061]; SPRY4 (IntAct/BioGRID) [PMID 29568061]; SPTLC1 (BioGRID) [PMID 35696571]; SPTLC2 (BioGRID) [PMID 35696571]; SQSTM1 (BioGRID) [PMID 35696571]; SREBF1 (BioGRID) [PMID 35696571]; SRPRA (IntAct/BioGRID) [PMID 29568061, 35696571]; SRPRB (IntAct/BioGRID) [PMID 29568061, 35696571]; SSR1 (BioGRID) [PMID 35696571]; SSR2 (BioGRID) [PMID 35696571]; SSR4 (BioGRID) [PMID 35696571]; ST3GAL1 (BioGRID) [PMID 35696571]; ST3GAL2 (BioGRID) [PMID 35696571].
TGOLN2 interacts with ST3GAL4 (BioGRID) [PMID 35696571]; ST6GAL1 (BioGRID) [PMID 35696571]; ST6GALNAC4 (BioGRID) [PMID 35696571]; STAM (IntAct/BioGRID) [PMID 29568061]; STAM2 (IntAct/BioGRID) [PMID 29568061]; STC2 (BioGRID) [PMID 35696571]; STEAP3 (IntAct/BioGRID) [PMID 29568061]; STIM1 (BioGRID) [PMID 35696571]; STIM2 (BioGRID) [PMID 35696571]; STMN1 (BioGRID) [PMID 35696571]; STOM (BioGRID) [PMID 35696571]; STON2 (IntAct/BioGRID) [PMID 29568061]; STRAP (BioGRID) [PMID 35696571]; STS (BioGRID) [PMID 35696571]; STT3A (IntAct/BioGRID) [PMID 29568061, 35696571]; STT3B (IntAct/BioGRID) [PMID 29568061, 35696571]; STX10 (IntAct/BioGRID) [PMID 29568061]; STX12 (IntAct/BioGRID) [PMID 29568061]; STX16 (IntAct/BioGRID) [PMID 29568061]; STX5 (IntAct/BioGRID) [PMID 29568061]; STX6 (IntAct/BioGRID) [PMID 29568061]; STX7 (IntAct/BioGRID) [PMID 29568061]; STX8 (IntAct/BioGRID) [PMID 29568061]; SUCO (BioGRID) [PMID 35696571]; SULF2 (BioGRID) [PMID 35696571].
TGOLN2 interacts with SUMF1 (BioGRID) [PMID 35696571]; SUMF2 (BioGRID) [PMID 35696571]; SUN1 (BioGRID) [PMID 35696571]; SUN2 (BioGRID) [PMID 35696571]; SURF4 (IntAct/BioGRID) [PMID 29568061, 35696571]; SURF6 (IntAct/BioGRID) [PMID 29568061]; SUSD6 (BioGRID) [PMID 35696571]; SVIL (BioGRID) [PMID 35696571]; SYAP1 (IntAct/BioGRID) [PMID 29568061]; SYMPK (BioGRID) [PMID 35696571]; SYNJ1 (IntAct/BioGRID) [PMID 29568061]; SYNRG (IntAct/BioGRID) [PMID 29568061]; SYT12 (BioGRID) [PMID 35696571]; SYT2 (IntAct) [PMID 22909819]; TAF1 (BIND) [PMID 12808131]; TAGLN2 (BioGRID) [PMID 35696571]; TANGO6 (BioGRID) [PMID 35696571]; TAP1 (BioGRID) [PMID 35696571]; TAP2 (BioGRID) [PMID 35696571]; TAPBP (BioGRID) [PMID 35696571]; TBC1D22A (IntAct/BioGRID) [PMID 29568061]; TBC1D22B (IntAct/BioGRID) [PMID 29568061]; TBC1D23 (IntAct/BioGRID) [PMID 29568061]; TBC1D4 (BioGRID) [PMID 35696571]; TBC1D5 (IntAct/BioGRID) [PMID 29568061].
TGOLN2 interacts with TBL3 (BioGRID) [PMID 26186194]; TCTN3 (BioGRID) [PMID 35696571]; TECR (IntAct/BioGRID) [PMID 29568061]; TENM3 (BioGRID) [PMID 35696571]; TFPI (BioGRID) [PMID 35696571]; TFPI2 (BioGRID) [PMID 35696571]; TFRC (IntAct/BioGRID) [PMID 27791468, 29568061, 35696571]; TGFB1 (BioGRID) [PMID 35696571]; TGFB2 (BioGRID) [PMID 35696571]; TGFBI (BioGRID) [PMID 35696571]; TGFBR1 (BioGRID) [PMID 35696571]; TGM2 (BioGRID) [PMID 35696571]; THADA (BioGRID) [PMID 35696571]; THBS1 (BioGRID) [PMID 35696571]; THBS3 (BioGRID) [PMID 35696571]; THEM6 (BioGRID) [PMID 35696571]; THY1 (BioGRID) [PMID 35696571]; TIMELESS (BioGRID) [PMID 35696571]; TIMM44 (IntAct/BioGRID) [PMID 29568061]; TIMP1 (BioGRID) [PMID 35696571]; TJAP1 (IntAct/BioGRID) [PMID 29568061]; TK1 (BioGRID) [PMID 35696571]; TLL1 (BioGRID) [PMID 35696571]; TM2D3 (BioGRID) [PMID 35696571]; TM9SF1 (BioGRID) [PMID 35696571].
TGOLN2 interacts with TM9SF2 (BioGRID) [PMID 35696571]; TM9SF3 (BioGRID) [PMID 35696571]; TM9SF4 (BioGRID) [PMID 35696571]; TMCO3 (BioGRID) [PMID 35696571]; TMED1 (BioGRID) [PMID 35696571]; TMED10 (BioGRID) [PMID 35696571]; TMED2 (BioGRID) [PMID 35696571]; TMED3 (BioGRID) [PMID 35696571]; TMED4 (BioGRID) [PMID 35696571]; TMED5 (BioGRID) [PMID 35696571]; TMED7 (BioGRID) [PMID 35696571]; TMED9 (BioGRID) [PMID 35696571]; TMEM106B (IntAct/BioGRID) [PMID 29568061, 35696571]; TMEM106C (BioGRID) [PMID 35696571]; TMEM109 (BioGRID) [PMID 35696571]; TMEM131 (BioGRID) [PMID 35696571]; TMEM131L (BioGRID) [PMID 35696571]; TMEM132A (BioGRID) [PMID 35696571]; TMEM161A (BioGRID) [PMID 35696571]; TMEM161B (BioGRID) [PMID 35696571]; TMEM164 (BioGRID) [PMID 35696571]; TMEM165 (BioGRID) [PMID 35696571]; TMEM201 (BioGRID) [PMID 35696571]; TMEM214 (BioGRID) [PMID 35696571]; TMEM230 (IntAct/BioGRID) [PMID 29568061].
TGOLN2 interacts with TMEM231 (BioGRID) [PMID 35696571]; TMEM245 (BioGRID) [PMID 35696571]; TMEM248 (BioGRID) [PMID 35696571]; TMEM258 (BioGRID) [PMID 35696571]; TMEM259 (BioGRID) [PMID 35696571]; TMEM30A (BioGRID) [PMID 35696571]; TMEM38B (BioGRID) [PMID 35696571]; TMEM41B (BioGRID) [PMID 35696571]; TMEM43 (BioGRID) [PMID 35696571]; TMEM59 (BioGRID) [PMID 35696571]; TMEM67 (BioGRID) [PMID 35696571]; TMEM87A (IntAct/BioGRID) [PMID 29568061, 35696571]; TMEM9 (BioGRID) [PMID 35696571]; TMF1 (IntAct/BioGRID) [PMID 29568061]; TMPO (BioGRID) [PMID 35696571]; TMTC2 (BioGRID) [PMID 35696571]; TMTC3 (BioGRID) [PMID 35696571]; TMX1 (BioGRID) [PMID 35696571]; TMX2 (BioGRID) [PMID 35696571]; TMX3 (BioGRID) [PMID 35696571]; TMX4 (BioGRID) [PMID 35696571]; TNFRSF1A (BioGRID) [PMID 35696571]; TNFSF9 (BioGRID) [PMID 35696571]; TNKS1BP1 (BioGRID) [PMID 35696571]; TOR1A (BioGRID) [PMID 35696571].
TGOLN2 interacts with TOR1AIP1 (IntAct/BioGRID) [PMID 29568061, 35696571]; TOR1AIP2 (BioGRID) [PMID 35696571]; TOR1B (BioGRID) [PMID 35696571]; TOR3A (BioGRID) [PMID 35696571]; TPCN1 (BioGRID) [PMID 35696571]; TPD52 (IntAct/BioGRID) [PMID 29568061]; TPD52L2 (IntAct/BioGRID) [PMID 29568061]; TPM3 (BioGRID) [PMID 35696571]; TPM4 (BioGRID) [PMID 35696571]; TPR (IntAct/BioGRID) [PMID 29568061]; TPST1 (BioGRID) [PMID 35696571]; TPST2 (BioGRID) [PMID 35696571]; TPX2 (BioGRID) [PMID 35696571]; TRAF7 (BioGRID) [PMID 35696571]; TRAM1 (BioGRID) [PMID 35696571]; TRAPPC1 (IntAct/BioGRID) [PMID 29568061]; TRAPPC10 (IntAct/BioGRID) [PMID 29568061]; TRAPPC11 (IntAct/BioGRID) [PMID 29568061]; TRAPPC12 (IntAct/BioGRID) [PMID 29568061]; TRAPPC13 (IntAct/BioGRID) [PMID 29568061]; TRAPPC2B (IntAct/BioGRID) [PMID 29568061]; TRAPPC2L (IntAct/BioGRID) [PMID 29568061]; TRAPPC3 (IntAct/BioGRID) [PMID 29568061]; TRAPPC4 (IntAct/BioGRID) [PMID 29568061]; TRAPPC5 (IntAct/BioGRID) [PMID 29568061].
TGOLN2 interacts with TRAPPC6B (IntAct/BioGRID) [PMID 29568061]; TRAPPC8 (IntAct/BioGRID) [PMID 29568061]; TRAPPC9 (IntAct/BioGRID) [PMID 29568061]; TRIM13 (BioGRID) [PMID 35696571]; TRIM14 (BioGRID) [PMID 29053956]; TRIM28 (BioGRID) [PMID 35696571]; TRIM67 (BioGRID) [PMID 36215168]; TRIP11 (IntAct/BioGRID) [PMID 29568061]; TSC2 (BioGRID) [PMID 35696571]; TSG101 (BioGRID) [PMID 35696571]; TSKU (BioGRID) [PMID 35696571]; TSN (BioGRID) [PMID 35696571]; TSPAN3 (BioGRID) [PMID 35696571]; TTC13 (BioGRID) [PMID 35696571]; TTC17 (BioGRID) [PMID 35696571]; TTI1 (BioGRID) [PMID 35696571]; TUT7 (BioGRID) [PMID 35696571]; TWSG1 (BioGRID) [PMID 35696571]; TXNDC11 (BioGRID) [PMID 35696571]; TXNDC12 (BioGRID) [PMID 35696571]; TXNDC15 (BioGRID) [PMID 35696571]; TXNDC16 (BioGRID) [PMID 35696571]; TXNDC5 (BioGRID) [PMID 35696571]; TXNL1 (BioGRID) [PMID 35696571]; TYW1 (BioGRID) [PMID 35696571].
TGOLN2 interacts with UBA1 (BioGRID) [PMID 35696571]; UBAC2 (BioGRID) [PMID 35696571]; UBE2J1 (BioGRID) [PMID 35696571]; UBIAD1 (IntAct/BioGRID) [PMID 29568061, 35696571]; UBR2 (BioGRID) [PMID 35696571]; UBR4 (IntAct/BioGRID) [PMID 29568061]; UGDH (BioGRID) [PMID 26186194]; UGGT1 (BioGRID) [PMID 35696571]; UGGT2 (BioGRID) [PMID 35696571]; UGT8 (BioGRID) [PMID 35696571]; UHRF1 (BioGRID) [PMID 35696571]; ULBP2 (BioGRID) [PMID 35696571]; UNC5B (IntAct/BioGRID) [PMID 29568061]; UNC93B1 (BioGRID) [PMID 35696571]; USO1 (IntAct/BioGRID) [PMID 29568061]; USP15 (BioGRID) [PMID 35696571]; USP19 (BioGRID) [PMID 35696571]; USP32 (IntAct/BioGRID) [PMID 29568061]; USP34 (BioGRID) [PMID 35696571]; USP48 (BioGRID) [PMID 35696571]; USP5 (BioGRID) [PMID 35696571]; USP8 (IntAct/BioGRID) [PMID 29568061]; UST (BioGRID) [PMID 35696571]; UTP20 (BioGRID) [PMID 35696571]; UXS1 (BioGRID) [PMID 35696571].
TGOLN2 interacts with VAC14 (BioGRID) [PMID 35696571]; VAMP2 (IntAct/BioGRID) [PMID 29568061]; VAMP3 (IntAct/BioGRID) [PMID 29568061]; VAMP4 (IntAct/BioGRID) [PMID 29568061]; VAMP7 (IntAct/BioGRID) [PMID 29568061]; VAMP8 (IntAct/BioGRID) [PMID 29568061]; VANGL1 (IntAct/BioGRID) [PMID 29568061]; VAPA (IntAct/BioGRID) [PMID 29568061]; VAPB (IntAct/BioGRID) [PMID 29568061, 35696571]; VASN (BioGRID) [PMID 35696571]; VAT1 (IntAct/BioGRID) [PMID 29568061]; VCP (BioGRID) [PMID 35696571]; VDAC2 (IntAct/BioGRID) [PMID 29568061]; VEZT (IntAct/BioGRID) [PMID 29568061]; VHL (IntAct) [PMID 32814053]; VIM (BioGRID) [PMID 33961781]; VIPAS39 (IntAct/BioGRID) [PMID 29568061]; VKORC1L1 (BioGRID) [PMID 35696571]; VMA21 (BioGRID) [PMID 35696571]; VMP1 (BioGRID) [PMID 35696571]; VPS13B (IntAct/BioGRID) [PMID 29568061]; VPS16 (IntAct/BioGRID) [PMID 29568061]; VPS18 (IntAct/BioGRID) [PMID 29568061]; VPS33A (IntAct/BioGRID) [PMID 29568061]; VPS33B (IntAct/BioGRID) [PMID 29568061].
TGOLN2 interacts with VPS35 (BioGRID) [PMID 35696571]; VPS45 (IntAct/BioGRID) [PMID 29568061]; VPS51 (IntAct/BioGRID) [PMID 29568061]; VPS54 (IntAct/BioGRID) [PMID 29568061]; VPS8 (IntAct/BioGRID) [PMID 29568061]; VTI1B (IntAct/BioGRID) [PMID 29568061]; WARS1 (BioGRID) [PMID 35696571]; WASH3P (IntAct/BioGRID) [PMID 29568061]; WASH6P (IntAct/BioGRID) [PMID 29568061]; WASHC2A (IntAct/BioGRID) [PMID 29568061]; WASHC2C (IntAct/BioGRID) [PMID 29568061]; WASHC3 (IntAct/BioGRID) [PMID 29568061]; WASHC4 (IntAct/BioGRID) [PMID 29568061]; WASHC5 (IntAct/BioGRID) [PMID 29568061]; WDR11 (IntAct/BioGRID) [PMID 29568061]; WDR20 (IntAct/BioGRID) [PMID 29568061]; WDR25 (BioGRID) [PMID 35696571]; WDR41 (IntAct/BioGRID) [PMID 29568061]; WDR6 (IntAct/BioGRID) [PMID 29568061]; WDR62 (BioGRID) [PMID 35696571]; WDR7 (IntAct/BioGRID) [PMID 29568061]; WFS1 (BioGRID) [PMID 35696571]; WLS (BioGRID) [PMID 35696571]; WNT5A (BioGRID) [PMID 35696571]; WWOX (IntAct/BioGRID) [PMID 29568061].
TGOLN2 interacts with XPO6 (BioGRID) [PMID 35696571]; XPOT (IntAct/BioGRID) [PMID 29568061]; XPR1 (IntAct/BioGRID) [PMID 26186194, 28514442, 33961781]; XXYLT1 (BioGRID) [PMID 35696571]; XYLT2 (BioGRID) [PMID 35696571]; YIPF4 (BioGRID) [PMID 35696571]; YKT6 (IntAct/BioGRID) [PMID 29568061]; YTHDF3 (IntAct/BioGRID) [PMID 29568061]; YWHAB (BioGRID) [PMID 35696571]; YWHAE (BioGRID) [PMID 35696571]; YWHAG (BioGRID) [PMID 35696571]; ZC3H11A (BioGRID) [PMID 35696571]; ZC3HAV1 (IntAct/BioGRID) [PMID 29568061]; ZDHHC13 (BioGRID) [PMID 35696571]; ZDHHC20 (IntAct/BioGRID) [PMID 29568061]; ZDHHC6 (BioGRID) [PMID 35696571]; ZFPL1 (IntAct/BioGRID) [PMID 29568061]; ZFYVE16 (IntAct/BioGRID) [PMID 29568061]; ZFYVE9 (IntAct/BioGRID) [PMID 29568061]; ZMPSTE24 (BioGRID) [PMID 35696571]; ZNF512 (IntAct/BioGRID) [PMID 29568061]; ZRANB1 (BioGRID) [PMID 35944360]; ZSCAN20 (BioGRID) [PMID 33961781]; ZZEF1 (BioGRID) [PMID 35696571].